Streptococcus dysgalactiae subsp. equisimilis: curated Gene Ontology annotations
Source: UniProt-GOA
Evidence codes: IPI physical interaction; ISS sequence or structural similarity

NAD binding (molecular function, GO:0051287)
- gap (Glyceraldehyde-3-phosphate dehydrogenase): enables, ISS; enables, ISS PMID:15288930

glyceraldehyde-3-phosphate dehydrogenase (NAD+) (phosphorylating) activity (molecular function, GO:0004365)
- gap: enables, ISS; enables, ISS PMID:15288930

protein binding (molecular function, GO:0005515)
- skc (Streptokinase C): enables, IPI with UniProtKB:P00747 PMID:12456874

extracellular region (cellular component, GO:0005576)
- slo (Streptolysin O): located in, ISS

host cell plasma membrane (cellular component, GO:0020002)
- slo: located in, ISS

glycolytic process (biological process, GO:0006096)
- gap: involved in, ISS PMID:15288930
